# Vici syndrome

Organism: Xenopus laevis
Source: Alliance of Genome Resources disease annotations
Evidence codes: IEA electronic annotation

A syndrome characterized by callosal agenesis, cataracts, cardiomyopathy, combined immunodeficiency and hypopigmentation. It has material basis in mutation in the EPG5 gene on chromosome 18q12.3.

Associated genes (1):
- epg5.L (ectopic P-granules autophagy protein 5 homolog L homeolog): implicated via orthology, IEA based on EPG5 (Hsa)

Identifier: DOID:0060356
Synonyms: absent corpus callosum, cataract immunodeficiency; EPG5-RELATED CONDITION; immunodeficiency with cleft lip/palate, cataract, hypopigmentation, and absent corpus callosum; VICIS
Parent terms: is a autosomal recessive disease; is a syndrome; is a cataract; is a Agenesis of Corpus Callosum
